Set: Increased Circulating Iron Level MP:0008810
Species: Mus musculus
Database: Enrichr library MGI Mammalian Phenotype Level 4 2024
Set type: genes associated with a phenotype
Resource: http://www.informatics.jax.org/

Genes (74):
Tet1, Gprin1, Prkcz, Trf, Bhlhe40, RHCE, Wdr45, Sst, Hexb, Sgsm1, Slc1a1, Myl4, Itsn1, Susd6, Lrrk1, Agl, Sptb, Tfr2, Lepr, Slc7a2, Bach2, Hfe, Rhag, Ncf2, Sema3f,
Gmds, Otp, Odf1, Tppp, Rln3, Ap2a2, Ptprd, Apoo, Hjv, Tpo, Slc30a10, Tspan17, Cyth4, Slc40a1, Btbd9, Spta1, Cmpk1, Ltf, Pde10a, Faah, Fancd2, Tmed3, Gria1, Faf1, Clpp,
Asxl1, Slc38a10, Krt9, Nr0b1, Bmp6, Pcsk2, Dpp9, Cyb561, FTL, Ccnd2, Exoc6, Exoc3l2, Hbs1l, Ap4m1, THUMPD3-AS1, Duoxa2, Dip2a, Ctsa, Nptn, Ldlr, Lrp1b, Hamp, Fnip2, Naaa
